Organism: Mus musculus
Source: miEAA, miRTarBase mature

microRNAs (12):
- mmu-miR-149-5p
- mmu-miR-185-5p
- mmu-miR-24-3p
- mmu-miR-301b-3p
- mmu-miR-3473a
- mmu-miR-34b-5p
- mmu-miR-465a-5p
- mmu-miR-465b-5p
- mmu-miR-465c-5p
- mmu-miR-541-5p
- mmu-miR-7b-5p
- mmu-miR-882

microRNA set: Setd7
